microRNA: cfa-miR-8797
Species: Canis lupus familiaris
Database: miRDB v6.0
Method: targets predicted by MirTarget, scored from 50 to 100; a score above 80 is most likely real

Predicted targets, score 80 to 90 (33):
ACER3, ADIPOR1, AP1AR, CFH, CIT, DLAT, FAM168A, FASLG, FGF10, FLRT2, HAUS1, HMCN1, HSD17B12, IL17RD, IPO7, KRABD2, LPCAT2, MTX3, PGAP2, PLEKHH2, POLR2C, PPP2R3A, RBM18, RNPS1, SGK1,
SH3PXD2A, SPRY4, SRSF1, STK11, UBE2Q2, WIPF1, ZNF608, ZNF639

Predicted targets, score 90 to 100 (21):
- ALG9 (ALG9 alpha-1,2-mannosyltransferase)
- AP1S2 (adaptor related protein complex 1 subunit sigma 2)
- C20H3orf62 (chromosome 20 C3orf62 homolog)
- CDC27 (cell division cycle 27)
- CITED2 (Cbp/p300 interacting transactivator with Glu/Asp rich carboxy-terminal domain 2)
- CLEC16A (C-type lectin domain containing 16A)
- CTCF (CCCTC-binding factor)
- HDAC2 (histone deacetylase 2)
- HNRNPK (heterogeneous nuclear ribonucleoprotein K)
- HNRNPUL2 (heterogeneous nuclear ribonucleoprotein U like 2)
- KCNE1 (potassium voltage-gated channel subfamily E regulatory subunit 1)
- KHDC4 (KH domain containing 4, pre-mRNA splicing factor)
- NCOA4 (nuclear receptor coactivator 4)
- OSER1 (oxidative stress responsive serine rich 1)
- PSMD4 (proteasome 26S subunit ubiquitin receptor, non-ATPase 4)
- RBM5 (RNA binding motif protein 5)
- SETDB2 (SET domain bifurcated histone lysine methyltransferase 2)
- SETX (senataxin)
- TENT5A (terminal nucleotidyltransferase 5A)
- VPS37A (VPS37A subunit of ESCRT-I)
- YOD1 (YOD1 deubiquitinase)

Transcript models since retired from RefSeq, score 80 or more (92):
XM_003431983 XM_005616486 XM_005628218 XM_532270 XM_005616491 XM_014116112 XM_014120136 XM_005633529 XM_014107967 XM_014117499 XM_014122711 XM_005617325 XM_003432525 XM_005634687 XM_005635084 XM_014122709 XM_005626698 XM_014121755 XM_014118816 XM_014117686 XM_848143 XM_014121145 XM_014122708 XM_014118818 XM_005620819
XM_014108912 XM_005640258 XM_014110036 XM_014114691 XM_014121142 XM_014121146 XM_005622448 XM_014121144 XM_537811 XM_014120556 XM_005634688 XM_014118817 XM_859339 XM_014107964 XM_014113592 XM_014121143 XM_014109539 XM_014107968 XM_005629935 XM_005633528 XM_014108836 XM_005626699 XM_005633868 XM_014108832 XM_005633526
XM_014117500 XM_535809 XM_005633574 XM_005633525 XM_005622446 XM_005632543 XM_845704 XM_014118814 XM_005629756 XM_005620155 XM_014122204 XM_005616487 XM_014109406 XM_014116133 XM_005622447 XM_014118122 XM_014121537 XM_005633870 XM_014121521 XM_014118819 XM_014120557 XM_005616254 XM_014122621 XM_014107966 XM_005615713
XM_014108913 XM_005615697 XM_014109405 XM_014118815 XM_014107965 XM_005633572 XM_005625404 XM_005616490 XM_014110864 XM_005626462 XM_005629757 XM_005633575 XM_535940 XM_536310 XM_005628215 XM_014113591 XM_005631991
